Organism: Macaca mulatta
Source: Gene Ontology annotations
Aspect: molecular function
Evidence codes: IBA biological aspect of ancestor; IEA electronic annotation

Genes annotated directly (1):
- TMLHE: enables, IBA; IEA

GO term: trimethyllysine dioxygenase activity
Catalysis of the reaction: 2-oxoglutarate + N(6),N(6),N(6)-trimethyl-L-lysine + O2 = 3-hydroxy-N(6),N(6),N(6)-trimethyl-L-lysine + CO2 + succinate.
Identifier: GO:0050353
Parent terms: is a 2-oxoglutarate-dependent dioxygenase activity
